RORA
Homo sapiens, Harmonizome dataset JASPAR Predicted Human Transcription Factor Targets 2025

RAR-related orphan receptor A. The protein encoded by this gene is a member of the NR1 subfamily of nuclear hormone receptors. It can bind as a monomer or as a homodimer to hormone response elements upstream of several genes to enhance the expression of those genes. The encoded protein has been shown to interact with NM23-2, a nucleoside diphosphate kinase involved in organogenesis and differentiation, as well as with NM23-1, the product of a tumor metastasis suppressor candidate gene. Also, it has been shown to aid in the transcriptional regulation of some genes involved in circadian rhythm. Four transcript variants encoding different isoforms have been described for this gene. [provided by RefSeq, Feb 2014] (NCBI Entrez Gene Database, 6095)

Link: https://ncbi.nlm.nih.gov/gene/6095
Set type: transcription factor
Association: target gene-transcription factor associations predicted using known transcription factor binding site motifs
Measurement: association by computational motif search

Genes (2500):
H4C15, RUNDC3B, H3C7, HNRNPCL4, SLC38A1, TBC1D3I, MAGEB2, GUCA1ANB-GUCA1A, KRTAP2-3, H2AC11, UGT1A10, TBC1D3G, RD3L, DEFA4, TTLL8, TRIM54, LINC02762, TBC1D3, STAMBPL1, TARP, DUT-AS1, SSH1, POU6F2, GNRHR, STS,
ABHD5, OR8B4, SFTPA2, PRR23D2, SCN1A, GRK2, FGFRL1, TBC1D28, TOR1AIP1, BPY2C, TBC1D3B, ZNF705G, ASB15, GDNF, AKR1C1, CACNA1F, H2BC4, ARSG, OR4F17, COQ8A, TRIM6-TRIM34, MICA, TNFSF13B, RIMOC1, NELL2,
NPIPA5, CPPED1, GLT6D1, OR1E2, B3GLCT, EYS, STEAP2, ZNF311, ATP6V1C1, OR5D14, OPN3, MYO16, WASHC2A, WASHC2C, VASP, WWP1, SULT1A1, GLTPD2, RSPH14, ZNF679, ABCA9, LPXN, GJA1, RNF7, ZNF623,
STRIT1, CHRFAM7A, PCDHA11, RBMS3, JCHAIN, OR52A5, OR2L3, SPNS1, PRKG2, OR4A5, SAMD7, PMPCB, AP1AR, OR2A25, NANOGNB, CSNK2A2IP, TBC1D3L, CARD14, OR5D16, ENTPD6, TMEM123, OR4D6, UQCRB, GDAP1, KIAA1210,
IDH1, FBXL15, STK16, IL20RB, GREM2, KRTAP2-2, OR4Q3, IL25, IRGM, UGT1A8, ODF1, TSHB, HSD3B1, HTRA4, ASDURF, CHCHD2, FKBPL, ADH7, BPY2B, BPY2, HIGD1C, HRNR, TINAG, CD5, OR4C5,
SLC25A15, OR1Q1, KRTAP20-4, TMEM139, EHHADH, RASL12, PLGLB2, PRDX5, OR4K3, OR6T1, MARCHF7, LRIT2, BUB1B-PAK6, PRAMEF26, RAB33B, GAS2L1, IDNK, IL9R, ARL14EPL, RNF148, ACOT8, MS4A8, HLA-DRB5, ZFP91, TNIP3,
CCT8L2, GPC6, DDX19A, DHX35, PCDHGA5, OR11H2, SERPINC1, BRSK1, ANGPTL8, NPEPPS, OR4F15, HOOK3, OR9H1, ZSWIM3, TANK, NDNF, SPPL2A, MGST2, FBN2, IL3RA, EEF1B2, NDUFS1, ELF3, EQTN, FAM186A,
H2BK1, MED12L, TAF1, GCSAML, KLF18, SMIM36, OR51F1, SRBD1, NDUFAB1, OR1E1, SMIM26, CFH, NUDT15, CCDC47, DEFA1B, DEFA3, DEFA1, ILDR2, MAEL, TRAPPC8, MYZAP, CLEC12A, OR2M4, CDK14, CD1E,
OR56A1, BLVRA, OR11L1, NPIPB6, SOCS2, ACSL5, OR7G3, MYCN, SEC24C, TSNAX-DT, RBPJ, DCN, PNKD, PCDHB9, KRTAP22-2, AFG1L, CSP2, BPIFC, ESM1, RNASEH1, OR5H1, MAP4K2, OR5H15, LCE6A, CDH19,
TNMD, GPATCH2L, KRTAP19-8, UEVLD, MISFA, GTF2H2C, GTF2B, VWA8, UGT2A2, DTNA, TBCB, CDH26, PGM5, PABPC4L, TAS2R46, DPYD, ITFG2, PCDHA1, MIX23, ATP8A2, PDS5B, CCND3, OR4K2, SLC6A7, ZNG1B,
MSH5, OR10K2, OR6C65, SPMIP7, RAB36, SH3TC1, PRAMEF11, PRAMEF6, SLC17A3, LAMA2, FGF13, ITPA, KRTAP24-1, SPRR5, POLR1B, SMIM9, OR2M5, ZUP1, NME9, CRYAB, FAM3C, OOSP4B, TBC1D31, ZNF621, CDC50B,
UGT1A9, MINAR2, LINC02268, PUF60, PRNP, DDX52, RNASE7, CWH43, TMEM62, ZNF892, ERVV-2, OR4N2, CCL19, RAB43, TET2, TRAPPC12, SYCP2, TYRO3, RNASEH2A, ACKR4, SENP8, CMKLR1, FTSJ3, SLK, SMOX,
OR13G1, ATP1A4, OR2T34, TNR, TAS2R30, PALD1, TRNT1, LDLR, FUT5, RTL6, OR4K5, OR6K6, DEPTOR, JADE1, PNLIPRP1, ORMDL3, CLEC1B, GKN2, IKBKG, ZNF479, PHOSPHO2, KLHL23, CYP3A43, LONP2, DBF4B,
PARP8, TTC39C, MCMBP, PLG, PON3, CEACAM16, TGIF2, TEX11, SOS1, HLA-A, SULT1A2, HDAC11, RAB17, ZNF426, TRIM49D2, ANKRD55, CCRL2, SLC51B, UBN2, MFSD6L, PSG6, RDH16, PLPPR2, BMPR1A, CRISP2,
GUCA2B, SIGLEC8, CD9, LMF2, DEGS1, SSU72L5, AASDH, OR8K5, KIAA1586, SPANXA2, MAPK4, ATP5PB, LPCAT2, OLFM4, SPINT4, NMT1, BUB1, GARIN6, LEUTX, FRRS1, NLRP4, HABP2, PTGES3L-AARSD1, PTGES3L, RUNDC1,
FBXO40, IFITM2, CORO7-PAM16, HINT3, SPATC1, RPE, ALPK3, KRTAP11-1, LEMD3, REM1, SUCNR1, ZBTB32, OSBPL10, OR56A5, GIMAP4, SLC5A9, XDH, STOX1, MAPK8, OR52K2, PHACTR1, MRPS11, MRPL46, TMEM126A, TMEM278,
COMTD1, PTPRC, WNT2, SLC43A3, NDUFA7, DHX29, MTREX, APOL6, GLB1L, IFNA2, LAMA4, PATE3, MMP25, GOLT1A, ITM2C, RBL1, IL16, FAM110A, SULT1C4, SYNGAP1, CXXC1, PINX1, IGFBP2, CDADC1, UGT2A3,
SPATA18, RNF19A, ZNF24, BASP1, IFI44, SPSB4, CCDC196, ALPK2, UGT3A2, SGCG, OR4K13, PRAMEF20, ARL8B, LGALS13, PDE8B, CROT, OTULIN-DT, RPS19BP1, CCDC134, FGB, BTLA, CHTOP, TOM1L2, CRYBB1, PRAMEF4,
DMAC1, P2RX7, OR4L1, DUS2, DHH, OR2T3, OR8K1, PPP3R1, INSL5, PRPS1L1, MMP28, GLIS3, RBM23, CLDN12, OR5W2, OR8H2, NAA15, TSLP, RBL2, COX15, MYO3B, CRHBP, XKR8, TMEM184C, MNDA,
MOGAT2, ACSL6, IFITM3, LRRC25, ECHDC2, NBR1, PDCD1LG2, OR10AD1, DTD2, IFNW1, NTMT2, PRIMPOL, ZNF620, ZNF619, SAXO6, FOXQ1, DHCR7, GDA, RERG, MAPRE2, PTPMT1, DTX4, PDK2, SPATA17, TMEM212,
CD226, SLC25A21, SLC16A13, MRPL40, RAPGEF6, ZPBP, EMC4, AOC1, TNS2, TYR, ZNF225, C1QTNF9, DNAJC8, OR8B8, NBPF12, EMC3, RACK1, SEC23IP, GOLGA6B, PCDHA6, OR5D18, IQGAP1, ATP5F1B, POLR2I, CDK5R1,
TMOD3, SLC35G1, ESCO2, GPX8, SMR3B, MAGEC3, THSD4, FMNL1, POLH, EPS8L2, APOH, IL2, ASNS, UNC45B, SMIM22, SEPTIN12, COX7A2, CNOT10, UGT2B28, GLRX2, TMPRSS3, TEX47, CYP7A1, ADGRE5, NIPAL4,
CNTNAP2, CASC3, KBTBD2, OCM, OGDHL, TCEAL6, SNX12, MRPL15, TLR7, FHDC1, FBXO27, OGFR, POP5, KTN1, KIF20B, PCSK2, LGALS9C, NOS1AP, PSMA7, HBB, GLE1, GOLGA8T, GOLGA8Q, GOLGA8N, GOLGA8H,
GOLGA8J, SLC2A3, KLK10, TBCEL, LINC02854, KBTBD13, CAV3, UAP1, GNRH1, RRH, RWDD2A, DEAF1, KRTAP7-1, VKORC1L1, JAKMIP2, LCE1E, COA1, GLMP, SLC38A3, GOLGA8S, INTS8, CEPT1, LPP, GUCA1B, PMEL,
INO80B, COMMD9, AGTR2, LRRC28, TTC23, PTCD1, ATP5MF, ATP5MF-PTCD1, IMMT, OR2G3, CHAD, NSRP1, ARL13A, NPNT, KRABD2, PRORP, SERPINA3, UGT2B11, VILL, CDK7, CCSER2, NLRP2, ASMT, VPS35L, SCNN1D,
OR7D4, KIF2C, IQCN, DSC3, INSIG1, ALG9, GRIK5, OTP, OR4D5, OR10Z1, IPO11, WDPCP, TTI1, RPRD1B, DDX3Y, UTRN, HPGDS, VCF1, GZMH, COL11A2, GFRAL, LY9, OR7C2, SPDYE8, NDUFA12,
TRAK2, DYNC1I1, TAS2R50, HLA-DMB, TMEM218, SH3BGRL, EHD3, CAPN14, CAPN11, SYT12, PNOC, SSX4B, PSMC1, PPP4R3C, SPINK7, CARD18, SPATA31C1, WDR24, NUP107, TRMT9B, ERVV-1, PLSCR2, SMTN, TMOD1, OR10S1,
PCDHGA3, CSTF3, PRKCSH, SHOX, CIB4, ERVK3-1, DLC1, CLRN1, ENSA, RAB26, LGALS7B, CHORDC1, OR8U3, OR5B17, GABRB2, NT5E, RIGI, ADIPOQ, HLA-DRB3, SLC30A9, SRGN, NUSAP1, DEFB105A, NDUFS4, KCTD4,
GLIS1, KRTAP20-1, DERA, PFKFB1, TIMM8A, OR6B2, EIF5AL1, CCL4L2, KRTAP9-1, ST18, PRAMEF2, FICD, CEACAM6, NRAS, PRDM9, SLC40A1, MAGEB17, LAMP5, MFAP5, JADE2, PCDHGB7, ZNF331, OR52E5, OR2L13, MED25,
SCN4A, RAB3GAP1, OR2T11, SLC52A1, SCGB1D4, CHRNB1, SLC37A1, OR10V1, SPICP3, SLC22A7, MRPL3, CLIC4, CDC7, ACP2, SMIM7, POLR1A, OR4S2, MPZL1, MAGEB5, ADCK2, CCDC120, SSX5, CCAR2, VPS72, CNOT6,
CLSTN2, OR4D10, TGIF2LX, JMJD8, OR10W1, ATG13, TEX28, NDUFA2, ZNF396, GRIA4, ABHD14A-ACY1, DQX1, CCDC148, SLC6A17, ZNF761, OR13A1, LIN9, SH2D3C, PRR16, OR5I1, ZNF816-ZNF321P, SPRTN, CD2AP, NMBR, VTA1,
MTMR9, EME2, MRPS34, OR5M11, OR2T5, SRRD, OR1D5, ANKHD1, CT45A10, HSPB7, SLC35F4, IFNA21, TACR2, GRID2, NHLRC1, KCNJ14, FOXR2, DCTN2, GRAMD1A, CHGA, ERC2, ZDHHC22, GDF5, ZNF609, LOXL2,
ATP6V0B, TLCD4, PCGF5, SSR4, SERPINA10, RFC2, FAM186B, ITGB7, FRMPD4, EGFLAM, MS4A15, POLG2, MAGIX, NXF2, THOP1, SLC46A1, SLC12A9, PRAMEF10, ASB4, DAW1, CCR6, RPL27A, TRIM66, SLC48A1, GAGE12B,
ZNF33B, PI15, ZC3H8, SMAD1, SEC62, ENDOU, THRAP3, TP63, SLC4A2, ICE1, SRI, ODAM, NUTM2D, NUTM2B, NUTM2A, WTAP, MAP2K5-DT, SEL1L3, S100A3, LHFPL7, MRPS30, PIK3R4, SLC25A23, SGCB, PRRG1,
GPR82, OAS1, MPHOSPH10, MCEE, KRT24, SUSD6, TDRD1, SWT1, OR1L4, BICDL1, SLC2A2, PIK3CG, SLC2A6, RHOBTB1, GOLPH3, PYGO2, NHERF4, ADGRV1, KLF5, MASP2, LITAFD, CALB1, ERMP1, PDE4C, CENPK,
PPWD1, MRPL4, SPATA31F1, RPIA, EIF2AK3, RIPOR1, OR52K1, TAF15, AIDA, KLB, TMEM14A, OSR2, CLNK, OR2A4, NYAP2, CD200, PRR5L, CKAP5, RPP25L, DERL1, SEM1, SLAMF7, PGC, INPP5J, CYP4Z1,
LYZ, IL32, ZFY, NKAPD1, SYTL5, GALNT15, PRRC2C, LRRK2, PBX1, TAFA1, PGAP3, GOLGA6D, OTUB1, CRB2, CENPVL1, TMEM219, CWF19L1, SLC4A3, NHP2, MSX2, APH1B, ISX, PPP1R8, LCE5A, NCK2,
OR4A47, GRIA2, A1CF, SLC7A9, SLC6A5, GABARAPL1, STK11IP, TEX264, NFE2, COPZ1, DTWD1, FAM227B, PTCD2, PCDHGA10, CCM2L, USP11, APCS, PSMD6, PPP1R42, SPEGNB, NAF1, PRSS56, FCAR, NIBAN3, ITGA10,
SVOPL, HHLA1, ARID1B, GOLGA1, ATP6V1G2, MRPS17, PLGLB1, WDR55, AMER3, KRT40, ASTN1, AMY2B, MATN4, ROMO1, KLHL12, PRDX4, FGF7, OR2D3, MTHFSD, FOXB1, NT5DC4, PKP2, RANBP3L, MSH4, RBM15B,
MRPS23, ARHGAP6, CRADD, RNF31, PPARA, TMOD4, CLK4, MANBA, METTL25, BMAL1, LCE3D, IDI2, BBIP1, GNPDA1, MALSU1, HNRNPCL1, ARTN, ATAD5, HCLS1, HM13, CRY2, ABI2, BATF, SOX6, CD38,
MBD5, METTL18, WFS1, PIGN, CABP7, HTN3, IFNA5, OR2T35, ABCC10, VPS13A, TBC1D21, TRIM63, DDX60L, TCF7L2, ENTREP1, ZNF729, LILRA1, OXSM, TOR2A, TMPRSS11E, SPZ1, TMEM120B, SCRN3, CIRSR, NKPD1,
RLIG1, WASF2, STRA8, MASP1, MAEA, YOD1, ZACN, MED16, NDUFA1, RNF113A, AMMECR1, IFNL2, GNG5B, BPIFB2, METTL8, COPS4, TOPAZ1, TXNDC12, BTF3L4, NPEPL1, NLE1, ODF2L, ALKBH3, FAM240B, MSMO1,
KRTAP20-3, SLC16A12, STOML1, PML, RTP2, GPR15LG, DBNDD2, TRPS1, NLRP10, HEXIM2, MYH15, TASOR2, RPLP2, PCDHA9, RHEX, CARD8, OR2C1, NSG1, OR2G6, SDHAF4, CFAP210, RPP21, RIBC2, SMC1B, MLPH,
PCYOX1, ZNF280D, PNPLA7, ACE2, SH3D19, INPP4A, NXF2B, ZNF530, PRDX1, PIGL, PXDNL, TMEM236, LILRA4, LCT, LGALSL, BTBD16, ACVRL1, GCC2, PRPH2, LPA, ORC5, MRPL1, ESAM, RAB11FIP3, LTBP1,
TMEM174, ZNF614, SIMC1, CEP295NL, CCR7, OSCAR, NDUFA3, BPIFB4, LRRC41, CALU, OBP2A, IRGQ, LDHB, HTATIP2, CYP19A1, ZBTB33, NUP42, SOAT1, MPG, SMIM10, TEX101, EIF3M, PFN2, PROX2, CEP162,
ANKRD45, SFT2D3, SMU1, FOXK2, SSU72L6, ADAM18, ZNF549, HSPE1, GATD1, PSMD2, IGF2BP2, GPR25, PIGU, RBMS2, DYNLRB2, TARS1, SSB, ST3GAL4, ACTMAP, PSMD8, TAF8, VMA21, ITGAV, OR2J1, CCDC160,
SLCO1B1, FAM24A, KRTAP4-4, REDIC1, ZDHHC13, LZTS2, ALDH7A1, CFAP74, SEC24D, RGPD8, OR8H3, ATG101, CDK16, AP4S1, CYB5A, SLC22A8, RABEPK, BPIFA2, AGXT2, CD207, CRCP, AIMP1, LRIG3, SGK3, SPTA1,
TMEM156, PAICS, LRRC51, OR10A7, IL5RA, RASD2, ZNG1E, RPS27A, CHMP6, IREB2, TMEM39B, PACRG, OR4F6, ALOX15B, RBP7, RNF43, SLAMF1, MRPL36, LURAP1L, KCNIP1, ZNF772, SERPINB11, THSD1, UGT2B17, JTB,
SLC35G3, ZFAND6, DNMT3L, OR6K3, PLEKHF1, SGPP2, CPSF2, NTMT1, OR51Q1, HJURP, SMC3, KRTAP19-7, AMPD2, EXOSC8, ZNF417, PCDHA2, CCDC174, CPSF4L, UGT1A7, STON1-GTF2A1L, CD48, TNFRSF10C, EPB41, SPX, ATOH7,
SSU72L3, CPLX2, FAM81B, UBA7, CTXN2, HUS1, SGMS2, C8A, DEFB109B, PEX5L, SHOC2, PPM1L, TAS2R42, TUNAR, PKD1L1, ZAR1L, TMEM215, INTS10, SH2D4B, IL13RA1, BHMT, OR11H4, DEFB126, ASB17, IL23A,
CTSK, CCNB1IP1, SPTLC3, TIMM17A, MAG, TAS2R40, ATL1, MRGPRD, GOLGA6L4, NAPSA, MPZ, CMC2, TPPP3, HIGD2B, BBS4, TRIM51G, AGBL1, MAGEA11, OR6S1, NAP1L5, MT1HL1, CRABP2, BRMS1L, OOEP, DDX43,
BCCIP, EIF3H, NR1H3, GOLGA6C, DSPP, GSN, RPL37A, ATG10, GSTO1, CD274, SELENOP, DLGAP5, CBLL2, PTPRZ1, OR5H6, MLANA, KLHL33, KLHL31, ATF3, STXBP2, LSMEM2, SLC23A1, FIZ1, PDE11A, TNKS2,
STPG1, GRAMD2B, ZNF782, CCL23, KRCC1, FAM193B, RHOQ, EVA1A, LHX8, CCT3, DMAC2, TJP3, IL1RAPL2, ZNF100, HINFP, NAA16, SNAP25, TADA2B, PDE4D, WDFY2, METTL4, NDC80, UBE2Q2, TBR1, ZBTB10,
SCGB1D1, MBD3L5, BLNK, PRAMEF1, S100A7, NCF1, DYRK1A, SPAG16, CHCHD3, LAPTM4A, RAET1E, ZNF675, NHLRC2, IL6, HLA-DOB, CPA6, OR8I2, RAB7B, ATP5PO, MMRN1, RSPH1, CWC27, SDR9C7, MAGED1, SPANXB1,
KLK12, MTMR6, TACO1, GP5, DAZL, APEX1, SERPINB2, SIRT1, RIMBP2, ADORA3, MPV17L2, TEKT5, STYX, H2BC17, TGM4, IL12RB2, CYCS, FAM43A, MSRB3, MYOZ3, GSTT2B, SPAM1, FAM156B, LRCH3, YWHAQ,
XRRA1, C4BPA, ITGA2, COPS2, NOL6, CRIPTO3, CXXC5, OR4P4, TLR2, REP15, TEPSIN, NDUFAF8, TTC12, GATA4, HOXC4, CSNK2B, GPD2, BHMT2, TP53RK, TSBP1, HTR3D, OR4A16, NREP, TGIF2LY, SLCO1B3,
HOMER2, ATG16L1, FEN1, SLC14A1, ZNF473, PAPLN, PRKCA, OR4F29, OR4F21, OR4F16, SYTL3, RRAS2, NUDT16L1, STK4, KRT36, RAP1B, ZAR1, FAM185A, TASP1, KCNN4, FCRL6, TEKTL1, OR1J1, NPS, ARMH1,
SYS1, SMIM12, DNAJC17, STX3, KCNMB3, PHGDH, ZSCAN10, RANBP17, SYCP3, RALY, ARHGAP29, KLHL35, PROC, ZPR1, CHI3L2, HNRNPAB, OR11H6, ATP2C1, DR1, SLC11A2, TTL, COX4I1, SLC7A11, PLA2G4B, AKR1E2,
DCTPP1, SPDYE1, SPDYE2, DNAJB12, LELP1, ERP27, CCDC181, RHOBTB2, LETMD1, NKTR, ACR, KDM5C, CUBN, AGBL5, CCL5, OR5P2, MPHOSPH8, TMPRSS5, CIMAP1A, SEC11C, TSTD1, KISS1R, ZNF816, SMLR1, CCL8,
DRICH1, PHF8, MAGEB6B, FAM76A, PHTF1, SCAND1, OR8D2, PPIH, THAP5, PNPLA8, ENTPD3, TTR, MYL6B, ZKSCAN2, HLA-DQB2, TUBE1, TBX21, GIGYF2, HERC6, CD46, EID3, EXOSC3, TLR10, ASF1A, GFI1B,
FRMD4A, SSC4D, SEC14L2, PCDHA8, OR5AK2, SPATA16, USP37, OR10A4, CATSPER4, LOXL4, KIAA2012, ZSCAN5A, ENAM, CAMK4, BMP4, LHFPL5, SLC6A13, CXCL17, OSBP2, GKN1, OR2J3, VSIG2, USP4, SARM1, TAX1BP1,
VMA22, IFT172, CHRND, LCA5L, ABI3BP, IFT27, PDE4DIP, FYCO1, H2BC11, RNF2, SPINK13, AKAP14, MYO7B, IL36B, SPACA1, CUL9, MS4A2, FNDC7, CDC42EP1, PFKM, WDR48, MRPL41, MFSD11, APLP2, CLEC4M,
TMEM33, COL15A1, POLRMT, KLF1, PRKCH, CHIC1, RPS28, FIBCD1, ZNF17, HLA-DOA, PAGE4, CHRNA2, PRSS16, CEP250, ERAP2, IFNA13, IDH3B, SPANXD, ZDHHC4, CD79A, RRAD, PIGW, SOCS5, S100A8, GOLGA6L24,
GOLGA6L26, BOK, RB1CC1, IFNA14, MLKL, PRKD2, RAPGEF4, TSSK2, GNAT3, CFAP107, MDFIC2, ANKHD1-EIF4EBP3, LEFTY1, HID1, MAGEA12, PRR20E, CSAG1, KIF18A, METTL15, ATF7IP2, COPS3, OR1N2, ZNF98, RPL34, TSR2,
BAALC, DDX56, FRMD8, SERPINB8, EXOC6, PAPOLA, PPP2R3C, FGF10, RNF123, TUBB, SCNN1B, CCDC172, MC2R, THOC3, IFNA10, IQCK, OR1N1, PTH1R, EMC10, ANKMY2, CCDC179, CTAGE8, DSN1, PTBP1, TECPR1,
TSKU, IFNA17, NPAS2, RNF8, FGL2, SOX17, KBTBD4, MPV17, IQCF3, FOXRED2, SPESP1-NOX5, STX17, ZNF69, FXR1, CC2D2B, SLC35A1, ARMCX5, KIAA0232, XKR9, LACTB2, PRELID2, SKIC8, S100A4, ZNF354A, APOL3,
CLCN3, MND1, SERPINI2, EHF, DRC3, ZNF585A, OR10C1, ZNF664, SPANXN4, GTF3A, LRGUK, VCL, PIP5K1A, SETD1A, OR5B2, OR2J2, RELA, CENPS-CORT, PRAMEF33, DAZAP2, DHRS9, LAMC2, CMTM7, SLC25A31, GJE1,
EIF3F, CFAP206, ANKRD6, HSD17B4, ZNF572, CLN5, ZNF644, NECAP1, HS6ST2, BZW2, GUCA1C, R3HDM2, SGPL1, CIPC, LAMP2, FAM91A1, CFAP20DC, CARMIL2, NR1I2, AOC2, SPAG17, VPS4A, SPRR4, GSTA5, TMEM191B,
CPA5, ARL6IP1, IHO1, PHF6, ELF5, SEC61G, IFIT2, BRICD5, COX6C, PDE6D, ITPRID1, HSPA4L, CLEC4F, SYNPR, OR10X1, OR2AT4, VPS39, OR8D1, HEYL, TNFSF12, IL33R, SRRM5, IL18R1, RPP38, BBS12,
GTPBP2, HEXA, GIMAP7, IFRD1, ERCC5, NNT, CRTC1, RNASE4, ZSCAN4, LAYN, MAGEA9B, ZNF700, COL28A1, NCEH1, DNAJB13, CTLA4, TRPA1, CUZD1, MTRF1, NLRP3, KRT2, STX12, POLGARF, PRMT8, ZNF717,
FOS, CLEC5A, SWAP70, PLEKHO2, ATP6V0A1, RNF103-CHMP3, RBM28, IL17RE, DNAJC19, OR2T8, CFAP68, HAT1, ABCA1, SELENOI, OR5H14, KRT33B, NEDD1, SCTR, POU2AF1, PCP2, MT1B, LUM, TRIM2, CCDC88B, SLMAP,
GMPPB, TXNRD3, OR8S1, CXXC4, HIGD2A, NOP16, AADAT, GPATCH3, NUDT7, CD300LF, CCL13, CREB3L3, CELF2, OLAH, ANKRD37, MGMT, ZNF662, DRC2, HS6ST3, FAM114A1, TAS2R1, RNF125, ESRRB, ZBED2, NUPR1,
LY6G6F, KXD1, LRRC14B, PCDHGA12, FAM181A, RTL9, NADSYN1, CENPO, MYO1B, KDM4B, MNS1, CAPN13, GPKOW, SFRP2, STRADB, DYNAP, ZNF85, H2AL3, ZNF487, KLK13, DDR1, NSUN7, UBALD2, PDCD11, ATP5MK,
TAF6L, KCNK16, LYSMD3, MAPT, COL1A2, WASHC3, CCR3, INSL3, WFDC13, MZF1, ANKS1A, METTL24, TAF11, RRAS, SH2D4A, LGALS14, RASSF3, DRC8, SPMIP6, SPMAP2L, BUB1B, RAB13, RGS7BP, MS4A5, LIMS1,
NDUFAF1, POLR2J3, COX5B, MAP3K19, RGS1, CHRNA4, FEM1C, SPMIP11, SLC31A2, RBP4, FBXO16, KLRK1, CTHRC1, CCDC25, HNRNPA1L2, DCAF4, GTSE1, NYX, NOP14, TFR2, OTOP2, PLN, GP1BB, SMCP, ANK1,
MCM7, TPRA1, GID8, MVB12A, BST2, LRRC66, POFUT1, PLAGL2, VWA2, EXOC1, IFT43, ATP5MGL, RAB39B, ECM1, CAPZA2, REL, HACL2, MUCL1, PTPN23, PKD1L2, ZNF197, PKHD1L1, GRN, TRIM38, PIN4,
RARS1, DAO, HGD, CD200R1L, ACER1, TMEM247, AVEN, EPS8L3, ACACA, TADA2A, MBD4, PCDHB11, PCDHGA7, GABPB2, CDC42SE1, ADD3, DNAJB5, NME1-NME2, PHACTR4, CYP21A2, THNSL1, ATP4B, PPP1R26, NFKBIZ, RBMXL2,
CD82, OPRD1, TLNRD1, CARD9, POLR1H, SEC24A, TES, LHFPL1, SNRPN, EMILIN1, BOLA2B, PHKB, RFX8, DMAP1, GPBP1L1, CDK5RAP1, IVL, SPATA31E1, SPACA5B, NAGLU, GAD1, LSG1, ARL6IP5, PSMA8, TMPRSS11B,
TAS2R9, CFHR2, MAGEA9, SCAND3, ACADM, GJB2, RUNX1, ZNF544, SPATA7, TRIM64C, SLC39A8, SEMA6D, LITAF, UQCRH, LDHA, PGPEP1L, TMEM71, TLR4, INTS3, CLEC12B, DCAF4L1, CPNE4, GORAB, LRRC61, OR10H5,
PIKFYVE, HEATR1, NUTM2G, GALP, MROH2B, HIKESHI, NDRG4, TMEM260, GIMAP1-GIMAP5, IAPP, EIF2AK4, OR10G4, GMNC, TSPAN6, GPR157, HMGB1, UGT1A3, CFHR5, HSFY2, HNRNPCL3, SNAPC1, NEUROD1, SLC9A4, KRTAP27-1, TMEM165,
BAG4, LSM1, RPSA2, STRA6, ZNF724, TWNK, NAMPT, TXLNB, HTR6, CCDC59, BTNL9, GPR179, ALOXE3, OPRPN, ZNF57, MOAP1, SORD, SH3BGRL3, FAM50B, GCN1, DEFA6, OLR1, DENND4A, SLC7A7, CAVIN3,
TMEM209, CCDC142, FOXD4L1, TBCE, SHCBP1L, UBE2L3, H3Y2, VIPR1, GK2, TTLL9, DUSP15, CTSG, RXRA, KRT26, ZNF852, RFFL, CSF2RA, WFDC10A, TRMT61B, ATP6V1G3, ZNF226, MGST1, RSPH9, CASP3, SLC25A6,
TLR3, ZBTB43, GIMAP2, TAS2R19, MIB2, PPIP5K2, PCDHB1, GIN1, SAP18, ALG5, SLC18A1, LRRC38, ZMAT4, TMEM164, KPNA5, XKRX, TMIGD2, PLAGL1, ALPL, PRM3, SGO1, FBXO15, CCDC182, PADI4, LILRB4,
AADACL2, CRYGS, UNC13C, TTK, DNASE1L3, PRCP, ARHGEF19, RFESD, HSD17B3, LTF, SPINK9, PMEPA1, USP32, HTR2A, PGA3, UTY, GALNT17, EDDM3B, DRAM2, VWA7, POTEB3, ANTXRL, GABRA1, LCN15, PCDHGB3,
PRKAG1, ALOX5AP, TRAF3IP2, ZC3HAV1, TSPAN13, PCBP1, DPEP1, TWF1, KRTAP6-3, BIVM-ERCC5, CDHR4, BCAS1, BIVM, POGLUT2, FYRD1, ERVFRD-1, IFT81, PTAR1, PIK3C2G, HSPA1B, MT1H, ITPRIPL1, EAF1, CASQ2, ZNF784,
ADCK1, MARVELD1, HFE, GPC3, PDE7B, MROH6, CELF1, NDUFS3, FYB2, ASCC1, RPP30, TRAFD1, NANOS2, PPM1N, TUBGCP6, ODF2, TAS2R3, TUSC2, OSTC, JAGN1, IL4, HSPA5, PALS1, ZNF208, CNTLN,
ECH1, BTN3A2, NECTIN3, TXNRD1, SSTR4, TOP1MT, GPX2, MTUS1, LYG2, TRIM26, MRO, PREB, UBAP1, OR5F1, ERMN, CD3E, GDF15, DDX42, ARF6, PSKH2, BAAT, TMEM182, SLC67A2, NPC1, PDE6C,
HAS3, DUT, ZFYVE19, USP47, MPIG6B, FAM221B, ZNF518B, RPF1, PABPC3, CGAS, UQCRHL, SNX2, KRT13, MSANTD1, L2HGDH, TESC, GPR32, EMC6, OR4C3, FASTKD1, ALLC, SLC17A4, PCDHA7, PTPN2, CDCA2,
CCZ1B, SRGAP1, ZNF70, EI24, NLRP13, PIGG, ZNF721, TEX51, NAA60, MRPL54, GLO1, DIMT1, SNRPE, TMEM125, PIDD1, FMO4, OR6C4, ZBTB3, CAMLG, USP1, VAMP7, GPRC5C, GJB4, OR9I1, RALGPS2,
DBF4, SLC25A40, NR5A2, SNRNP200, ZNF260, FABP9, ENPP7, PDE6G, FRG2C, CLEC2D, KBTBD11, SLFNL1, PDCD6IP, XAGE5, GOLGA8F, ZFYVE9, KCTD5, UGT2B15, PGCKA1, PSMD9, GOLGA6L2, PGLYRP2, APOC2, ATP2B4, LLGL1,
TREH, RFX5, CYP17A1, KDM4C, PLAAT2, ACTR3B, DBR1, SMIM35, RIMKLA, PRPF38B, KRTAP15-1, ECSIT, BHLHE40, CCDC88C, NQO2, UBE2T, F8, CT47C1, SLC35A5, SPATA20, VAV3, PCDHGA1, TBC1D15, PLEKHM2, ZNF44,
PEF1, GALNTL6, SAMM50, OR11H7, EFCAB13, MYADML2, CDY1, CDY2A, RIC1, PTRH2, NFAT5, OR2K2, POLR2K, NXT2, EVI2B, AGO1, CST4, BCOR, SLC29A4, GSTA3, RAB18, RASL11A, REG3G, PPARGC1B, DAPK1,
SLC2A5, SUCO, NPIPB13, SLC35G6, MTARC2, CEP164, SLC9C1, SPATA2, IFNA16, FAM162A, EGFR, SLC7A8, OR51B4, BAG3, MTFR2, OMP, TYW1, IZUMO3, RGS20, ITGAL, KRTAP10-1, DDI2, RIBC1, A2ML1, PLEKHG4,
EIF4H, UBAP1L, STK38L, RXRB, SLC39A7, SLC5A1, CDH5, MIA3, TAFA2, AMIGO3, C3AR1, NAA35, GSDMC, METTL21C, IL10, EBLN2, MXD1, SUMO4, FLT3LG, LAP3, RNF112, NLRP8, TP53I3, MTG1, SMAP1,
SLC45A3, ETDC, VAC14, ZNF22, ENTPD7, ABCC12, KRTAP25-1, ZC3H15, PABIR3, MRAS, SLC27A4, SLC7A4, SLC5A8, SPDYE2B, SERF1A, SERF1B, SPDYE5, ZNF350, FCF1, AREL1, HMGCR, ARHGEF33, RALGAPA2, ZSCAN30, ACY1,
GALNT3, CDC14C, MAGEA3, KRT34, TDRD5, MMP7, FNDC3B, EID1, PRAM1, E4F1, JARID2, CYP2A13, MRPL13, MAP3K7, R3HCC1L, MED20, DCLRE1B, RAB6C, SEMA3E, GGTLC3, EPYC, IPO5, ELAVL2, VRK3, ISLR,
CDCP2, APOL4, EPHX4, COL7A1, OR10D3, PSG4, LPAR4, CSK, RPL3, FABP2, SLC25A16, GCNT2, DOK3, DCK, MOGAT1, PGK1, F2RL3, RYR2, NIT2, ELOA, IGSF22, MYOT, NPIPB7, NPY4R2, MELK,
FN3KRP, LRCOL1, AP5S1, ZMPSTE24, SIRPB2, MMP12, REXO5, TRIM75, DEFB4B, DEFB119, SMOC2, ZNF672, CCNC, FAM156A, ADO, EAPP, NMI, ADAD1, TRIR, MARCO, ZNF529, MEN1, GPHRA, OAZ3, HNRNPC,
GLOD5, CAPSL, SNX7, PIWIL2, SASH3, EDDM3A, CXCL13, PCDHA10, CSN1S1, ZNF14, MRRF, RBM18, ACSM2B, NEXN, FGG, ERLEC1, PLLP, AP3S2, MLIP, ZNF532, UTP23, TTC5, SRSF2, CLEC3B, AURKB,
FAM228A, SLC24A4, KCNK18, COMMD2, SEC14L4, SLC34A2, TAF11L7, CASP9, AFF3, TLK2, ZNF562, LCOR, CDH15, COQ4, SLC34A1, DAB2IP, GUCY1A1, CENPN, NPHP1, SPAG6, HRH4, ZNF302, KLHL9, SCGB2B2, ZIM3
